# plasma membrane respiratory chain

Organism: Homo sapiens
Source: Harmonizome dataset COMPARTMENTS Text-mining Protein Localization Evidence Scores
Set type: cellular component
Association: protein-cellular component associations from automated text-mining of biomedical literature
Measurement: association by text-mining

A respiratory chain located in the plasma membrane of a cell; made up of the protein complexes that form the electron transport system (the respiratory chain), associated with the plasma membrane. The respiratory chain complexes transfer electrons from an electron donor to an electron acceptor and are associated with a proton pump to create a transmembrane electrochemical gradient. (Gene Ontology, GO_0070470)

Genes (4):
SMPD2, NDUFA5, CRYZ, CASP3
